Organism: Homo sapiens
Source: Enrichr library DepMap WG CRISPR Screens Sanger CellLines 2019
Set type: genes whose CRISPR knockout reduces the fitness of a cancer cell line
Resource: https://depmap.org/

Genes (230):
GTF2H2, PIK3R4, ANKRD49, PGK1, ERCC6L, IER3IP1, GTF3C5, CNTNAP3B, VPS50, SUGT1, EIF3H, VMA22, ACTR1A, DHRS3, NAMPT, TYMS, PAICS, TRMT10C, NSMCE3, DNAJB6, MAGOHB, CPSF4, RTEL1, NDOR1, NXT1,
TRPM7, RPN1, LUC7L2, TRIM37, NDUFAF2, ZNF511, MARCHF5, ORC5, ASCC3, CDIPT, H2AB1, GFPT1, INTS10, NOTCH2NLA, KRTAP12-4, ZNF705D, DDX51, VEZT, ZNHIT6, RLIM, NOC4L, TELO2, PFDN1, DNAJC9, DNAJC11,
ALG5, VRK1, BOLA3, ZNF559, PIK3C3, UGP2, UFC1, MLST8, MRE11, CSTF1, LAGE3, IRAK4, DEFB103B, EDC4, TRIM48, YIPF5, SNAP23, TNPO1, NMNAT1, MED16, SLC4A7, TUBB4B, ARL1, RPL10, CTC1,
CTAGE9, PPAT, TMEM167A, ALG13, MAP1LC3B, RBM10, ESCO2, USP36, MT1H, C2orf76, FPGS, ACTR3, PDE6H, GNB1L, DIS3, NACA, SHQ1, STN1, ISG15, RFK, FADD, FAAP24, EXOC2, RTCB, TRMT11,
MATR3, PHGR1, TAF13, CMTR1, DCPS, VDAC2, ARFRP1, TXNDC9, PPP2R2A, SUPT4H1, CFLAR, ICE2, UBA5, BNIP3, DROSHA, CFL1, VBP1, POLR2M, RBBP7, AIRIM, H3C8, CHMP5, LCE2B, CNOT9, NSMCE2,
RPL22L1, CCNC, CUL2, TMEM230, WDR73, STX4, YEATS4, MED12, PLA2G10, ADAR, PRKRIP1, PFDN5, VPS45, SRP72, VPS16, GNPNAT1, DOHH, MMGT1, DEFB107B, DSTN, XPO5, KRTAP19-6, KDSR, ACTB, LSM10,
CAPRIN1, USP18, ZNF431, SLC25A5, PRKRA, LEMD2, XRN1, DDX11, ISY1-RAB43, CFAP20, MPHOSPH6, ADAM21, NDE1, RBM7, HUS1, DDX55, NOP9, H2BC18, MRPS33, PAIP2, HEATR3, UBA6, PGM3, TTC4, RBM18,
AZI2, ATP5PD, UQCRQ, MIX23, DYNLL1, NCK1, MRPS18C, BTAF1, PRR23D1, CTPS1, DPY30, DEFB104B, HMGCLL1, ARPC3, RNF8, H2AC12, DHPS, PSMG2, TUBA3D, RAB10, NASP, HIKESHI, POTEG, PIGA, GTF2IRD2B,
NRDC, STXBP3, UROD, TXNRD1, TKT, RMI1, UBA3, WDR7, NAA25, ATP5PB, NME1-NME2, GLMN, PIK3CA, DEFB4A, PTGES3, SYNCRIP, MPPE1, MVD, CCNYL1, OIP5, TFDP1, UFM1, RPN2, ORC3, ALG10B,
MCPH1, UTP23, PDCL3, EDF1, FAM133B

Gene set: PCI-06A
